Organism: Mus musculus
Source: Mouse Genome Informatics, Mammalian Phenotype annotations of single-gene genotypes

Genes whose perturbation gives this phenotype (21):
- Ackr3 (atypical chemokine receptor 3): Ackr3<tm1.1Fma>/Ackr3<tm1.1Fma> PMID:17804806; Ackr3<tm1.1Fma>/Ackr3<+> PMID:17804806
- Adam17 (a disintegrin and metallopeptidase domain 17): Adam17<tm1.1Bbl>/Adam17<tm1.1Bbl> PMID:25918388
- Adam19 (ADAM metallopeptidase domain 19): Adam19<Gt(Betageo)1Bbl>/Adam19<Gt(Betageo)1Bbl> PMID:14673146
- Adamts19 (ADAM metallopeptidase with thrombospondin type 1 motif 19): Adamts19<tm4b(EUCOMM)Wtsi>/Adamts19<tm4b(EUCOMM)Wtsi> PMID:31844321; Adamts19<tm4a(EUCOMM)Wtsi>/Adamts19<tm4a(EUCOMM)Wtsi> PMID:31844321
- b2b1297Clo: b2b1297Clo/b2b1297Clo
- Cyp26b1 (cytochrome P450, family 26, subfamily b, polypeptide 1): Cyp26b1<em1Oncl>/Cyp26b1<em1Oncl> PMID:35364055
- Efna1 (ephrin A1): Efna1<tm1Jinc>/Efna1<tm1Jinc> PMID:20960543
- Egr2 (early growth response 2): Egr2<tm1Pch>/Egr2<tm1Pch> PMID:25344368
- Foxc1 (forkhead box C1): Foxc1<tm1Blh>/Foxc1<tm1Blh> PMID:10479458
- Gata4 (GATA binding protein 4): Gata4<tm1Grg>/Gata4<+> PMID:22589735
- Idua (iduronidase, alpha-L): Idua<tm1Efn>/Idua<tm1Efn> PMID:15979918
- Klf3 (Kruppel-like transcription factor 3 (basic)): Klf3<m1Cmhd>/Klf3<+> PMID:23874215; Klf3<Gt(XS0187)Wtsi>/Klf3<Gt(XS0187)Wtsi> PMID:23874215
- Nkx2-5 (NK2 homeobox 5): Nkx2-5<tm1Wehi>/Nkx2-5<+> PMID:11073884
- Notch1 (notch 1): Notch1<tm1Con>/Notch1<+> PMID:21493891
- Ntf3 (neurotrophin 3): Ntf3<tm1Par>/Ntf3<tm1Par> PMID:8841198
- Rbpj (recombination signal binding protein for immunoglobulin kappa J region): Rbpj<tm1Kyo>/Rbpj<+> PMID:21493891
- Sos1 (SOS Ras/Rac guanine nucleotide exchange factor 1): Sos1<tm1.2Rak>/Sos1<tm1.2Rak> PMID:21041952; Sos1<tm1.2Rak>/Sos1<+> PMID:21041952
- Tgfb2 (transforming growth factor, beta 2): Tgfb2<tm1Doe>/Tgfb2<tm1Doe> PMID:11390347
- Tnf (tumor necrosis factor): Tnf<tm2Gkl>/Tnf<+> PMID:29618659
- Vgll4 (vestigial like family member 4): Vgll4<tm1b(EUCOMM)Hmgu>/Vgll4<tm1b(EUCOMM)Hmgu> PMID:30789911
- Xlch: Xlch/? PMID:18424640

Phenotype: thick aortic valve cusps
an increase in the ratio of the aortic valve cusp thickness to the aortic wall thickness
Identifier: MP:0010593
Synonyms: thick aortic valve leaflets; thickened aortic valve cusps; thickened aortic valve leaflets
Parent terms: is a thick aortic valve; is a abnormal aortic valve cusp morphology; is a thick heart valve cusps
